Disease: Parkinson's disease
Species: Homo sapiens
Database: Alliance of Genome Resources disease annotations
Description: A synucleinopathy that has material basis in degeneration of the central nervous system that often impairs motor skills, speech, and other functions.
Identifier: DOID:14330
Synonyms: idiopathic Parkinson's disease; idiopathic Parkinson disease; Lewy Body Parkinson's Disease; Lewy Body Parkinson Disease; Paralysis Agitans; Parkinson disease
Parent terms: is a synucleinopathy; is a Parkinsonism
Child terms with annotated genes: late onset Parkinson's disease (23); early-onset Parkinson's disease (25); dopamine transporter deficiency syndrome (3); mitochondrial Parkinson's disease (2); amyotrophic lateral sclerosis-parkinsonism/dementia complex 1 (1)
Evidence codes: IAGP association of genotype and phenotype; IDA direct assay; IEA electronic annotation; IEP expression pattern; IMP mutant phenotype

Associated genes (308):
- AP1G2: implicated via orthology, IEA based on APL4 (Sce)
- MAPK11 (mitogen-activated protein kinase 11): implicated via orthology, IEA based on pmk-1 (Cel)
- PPP1R9B: marker via orthology, IEA based on Ppp1r9b (Rno)
- MINAR2: implicated via orthology, IEA based on Minar2 (Mmu)
- TCN2: implicated, IMP PMID:20027219
- GSTP1 (glutathione S-transferase pi 1): implicated, IAGP PMID:9802272
- ATP13A4: implicated via orthology, IEA based on catp-6 (Cel)
- NPBWR1: implicated via orthology, IEA based on npr-24 (Cel)
- GDF5: marker via orthology, IEA based on Gdf5 (Rno) | implicated, IDA PMID:22436046
- PGK1: implicated via orthology, IEA based on Pgk (Dme)
- PTN: implicated via orthology, IEA based on Ptn (Rno)
- OPRD1: implicated via orthology, IEA based on npr-24 (Cel)
- HLA-DRA: implicated, IAGP PMID:20711177
- SSTR1: implicated via orthology, IEA based on npr-24 (Cel)
- AAK1: implicated via orthology, IEA based on sel-5 (Cel)
- PHACTR2: implicated, IAGP PMID:19429005
- AKT2: implicated via orthology, IEA based on Akt (Dme)
- SERPINF1: marker, IEP PMID:31593110
- A2M: implicated, IAGP PMID:12133586
- CCN2: marker via orthology, IEA based on Ccn2 (Rno)
- AP1G1: implicated via orthology, IEA based on APL4 (Sce)
- NGFR: marker, IEP PMID:8347330
- MTRR: implicated, IAGP PMID:21070756
- FEZ1: marker via orthology, IEA based on Fez1 (Rno)
- DDC: implicated, IMP PMID:9853519 | implicated via orthology, IEA based on Ddc (Rno)
- ATP13A5: implicated via orthology, IEA based on catp-6 (Cel)
- LPCAT1: marker, IEP PMID:35108590
- MAP2K3: implicated via orthology, IEA based on sek-1 (Cel)
- RAB32: implicated via orthology, IEA based on Rab32 (Dme) | implicated, IAGP
- GOPC: marker via orthology, IEA based on Gopc (Rno) | implicated via orthology, IEA based on Gopc (Rno)
- NAT2: implicated, IAGP PMID:9343502
- DRD3: implicated via orthology, IEA based on dop-2 (Cel) | marker, IEP PMID:8618685; IEP PMID:10495037
- HIPK3: implicated via orthology, IEA based on hpk-1 (Cel)
- GSK3B (glycogen synthase kinase 3 beta): implicated via orthology, IEA based on Gsk3b (Rno)
- MAPK10: implicated via orthology, IEA based on bsk (Dme)
- GRM5: marker via orthology, IEA based on Grm5 (Rno)
- SDHA: marker, IEP PMID:26605748
- RHOT1: implicated via orthology, IEA based on GEM1 (Sce), Miro (Dme)
- TPPP2: implicated via orthology, IEA based on ringer (Dme)
- ATG7: implicated via orthology, IEA based on Atg7 (Mmu)
- HGS: implicated via orthology, IEA based on VPS27 (Sce)
- YIF1B: implicated via orthology, IEA based on yif-1 (Cel)
- HTRA2: implicated via orthology, IEA based on HtrA2 (Dme) | implicated, IAGP PMID:21338583; IAGP PMID:21701785; IAGP PMID:18401856; 2 more
- PTCH2: implicated via orthology, IEA based on ptc-1 (Cel)
- LEP: implicated via orthology, IEA based on Lep (Rno)
- VPS35: implicated, IAGP PMID:25639775; IAGP PMID:25701813; IAGP PMID:26223426 | implicated via orthology, IEA based on VPS35 (Sce), Vps35 (Dme), Vps35 (Mmu)
- OPRL1: implicated via orthology, IEA based on npr-24 (Cel)
- KCNN2: implicated via orthology, IEA based on Kcnn2 (Mmu)
- CASP3: implicated, IDA PMID:16505307
- ATG9B: implicated via orthology, IEA based on Atg9 (Dme)
- DRD5: marker, IEP PMID:10495037
- GRK2: marker via orthology, IEA based on Grk2 (Rno)
- MCHR1: implicated via orthology, IEA based on npr-24 (Cel)
- TOR2A: implicated via orthology, IEA based on tor-2 (Cel)
- INSRR: implicated via orthology, IEA based on daf-2 (Cel)
- TSPAN7: implicated via orthology, IEA based on tsp-17 (Cel)
- ATP13A3: implicated via orthology, IEA based on catp-6 (Cel)
- VDAC1: marker, IEP PMID:24825319
- EIF4G3 (eukaryotic translation initiation factor 4 gamma 3): implicated via orthology, IEA based on TIF4631 (Sce)
- MIR29B1: marker, IEP PMID:22003392
- NQO2: implicated, IAGP PMID:18314446
- SOD2: implicated via orthology, IEA based on SOD2 (Sce)
- FOXO1: implicated via orthology, IEA based on daf-16 (Cel), foxo (Dme)
- TPPP3 (tubulin polymerization promoting protein family member 3): implicated via orthology, IEA based on ringer (Dme)
- DBN1: marker via orthology, IEA based on Dbn1 (Rno)
- SLC17A8: implicated via orthology, IEA based on VGlut1 (Dme)
- CALR3: implicated via orthology, IEA based on crt-1 (Cel)
- CHRNB3: implicated, IAGP PMID:24731518
- OPTN: marker via orthology, IEA based on Optn (Rno)
- HSF1: implicated via orthology, IEA based on Hsf1 (Rno)
- FBXO7: implicated, IAGP PMID:26223426
- ATG9A: implicated via orthology, IEA based on Atg9 (Dme)
- MT-ND2: implicated, IAGP PMID:10737123; IAGP PMID:8723226
- GSTO2: implicated, IAGP PMID:17194543; IAGP PMID:14570706
- ATP6V0A1: implicated via orthology, IEA based on Vha100-1 (Dme)
- PIK3C3: implicated via orthology, IEA based on VPS34 (Sce)
- SNCB: marker, IEP PMID:10557341 | implicated, IAGP PMID:17556099
- MIR301A: marker, IEP PMID:22003392
- RTCB: implicated via orthology, IEA based on rtcb-1 (Cel)
- SCAMP5: implicated via orthology, IEA based on scamp5a (Dre)
- NIPSNAP1: implicated via orthology, IEA based on nipsnap1 (Dre)
- MIR19B1: marker, IEP PMID:22003392
- MAPK13: implicated via orthology, IEA based on pmk-1 (Cel)
- HCN3: marker via orthology, IEA based on Hcn3 (Rno)
- NOS1: marker, IEP PMID:11020342 | implicated, IAGP PMID:11809160
- MXI1: implicated via orthology, IEA based on mdl-1 (Cel)
- PAK4: implicated via orthology, IEA based on mbt (Dme)
- ESR2: implicated, IAGP PMID:15219649
- UCHL3 (ubiquitin C-terminal hydrolase L3): implicated via orthology, IEA based on Uch (Dme), ubh-1 (Cel)
- TWNK: implicated via orthology, IEA based on Twnk (Mmu)
- LRRK2: implicated, IAGP PMID:21159540; IAGP PMID:26223426; IAGP PMID:25639775; 5 more | implicated via orthology, IEA based on lrrk2 (Dre) | marker, IEP PMID:20720502
- AKT1: marker, IEP PMID:19800394 | implicated, IAGP PMID:18395980 | implicated via orthology, IEA based on Akt (Dme)
- CAST: marker, IEP PMID:10722997 | implicated, IAGP PMID:20127884
- PTPRN2: implicated via orthology, IEA based on ida-1 (Cel)
- GRK3: marker via orthology, IEA based on Grk3 (Rno)
- MAPK3: implicated, IDA PMID:25583483
- HTRA3: implicated via orthology, IEA based on HtrA2 (Dme)
- MT-ND3: implicated, IAGP PMID:15975594 | implicated via orthology, IEA based on Mt-nd3 (Rno)
- AXIN2: implicated via orthology, IEA based on Axin2 (Rno)
- MAPK9: implicated via orthology, IEA based on bsk (Dme)
- MIR34B: marker, IEP PMID:21558425
- MIR155: marker via orthology, IEA based on Mir155 (Rno)
- SYNJ1: implicated, IAGP PMID:25639775 | implicated via orthology, IEA based on Synj (Dme)
- MAP2K6: implicated via orthology, IEA based on sek-1 (Cel)
- MANF: implicated via orthology, IEA based on manf-1 (Cel)
- PARP1: implicated, IAGP PMID:17362997
- PTPRN: implicated via orthology, IEA based on ida-1 (Cel)
- NR4A2: implicated via orthology, IEA based on Nr4a2 (Mmu) | implicated, IAGP PMID:11914402
- CHCHD10: implicated via orthology, IEA based on Chchd2 (Dme)
- PRKAA2: implicated via orthology, IEA based on AMPKα (Dme)
- TOR1B: implicated via orthology, IEA based on tor-2 (Cel)
- SLC41A3: implicated via orthology, IEA based on CG33181 (Dme)
- CRP: marker, IEP PMID:22426659
- PPARGC1B: implicated via orthology, IEA based on srl (Dme)
- NR4A1: implicated via orthology, IEA based on Nr4a1 (Rno)
- BMP2K: implicated via orthology, IEA based on sel-5 (Cel)
- DNAJC6: implicated via orthology, IEA based on aux (Dme) | implicated, IAGP PMID:25639775
- GDNF: marker, IEP PMID:16644101
- EIF4G1: implicated via orthology, IEA based on TIF4631 (Sce)
- SSTR5: implicated via orthology, IEA based on npr-24 (Cel)
- GIPC3: implicated via orthology, IEA based on gipc-1 (Cel)
- INSR: implicated via orthology, IEA based on daf-2 (Cel)
- OGG1: marker, IEP PMID:15841414
- AKT3: implicated via orthology, IEA based on Akt (Dme)
- UCHL1: implicated, IAGP | implicated via orthology, IEA based on Uch (Dme), ubh-1 (Cel)
- SSTR4: implicated via orthology, IEA based on npr-24 (Cel)
- SPCS2: implicated via orthology, IEA based on spcs-2 (Cel)
- VPS13A (vacuolar protein sorting 13 homolog A): implicated via orthology, IEA based on VPS13 (Sce)
- GPI: implicated via orthology, IEA based on gpi-1 (Cel)
- MXD3: implicated via orthology, IEA based on mdl-1 (Cel)
- SLC18A2: implicated via orthology, IEA based on Slc18a2 (Rno) | implicated, IAGP PMID:16339215 | marker, IEP PMID:16421508
- B2M: marker, IEP PMID:7605592
- PLA2G6: implicated, IAGP PMID:20938027
- PAK6: implicated via orthology, IEA based on mbt (Dme)
- APOA1 (apolipoprotein A1): marker, IEP PMID:20085559
- PRKN: marker, IEP PMID:20823226 | implicated, IAGP PMID:26223426; IAGP PMID:25639775; IAGP PMID:12629236; 2 more | implicated via orthology, IEA based on Prkn (Rno), park (Dme), pdr-1 (Cel), prkn (Dre)
- HIPK1: implicated via orthology, IEA based on hpk-1 (Cel)
- PSMC1 (proteasome 26S subunit, ATPase 1): implicated via orthology, IEA based on Rpt2 (Dme)
- NUS1: implicated via orthology, IEA based on Tango14 (Dme)
- HDAC6: implicated via orthology, IEA based on hda-6 (Cel)
- ERBB2: marker, IEP PMID:15857400
- HSPA9: implicated, IDA PMID:18219256; IAGP PMID:19657588; IAGP PMID:20817635 | marker, IEP PMID:16565515 | implicated via orthology, IEA based on Hsc70-5 (Dme), SSC1 (Sce)
- HIPK4: implicated via orthology, IEA based on hpk-1 (Cel)
- ARPC3: implicated via orthology, IEA based on Arpc3 (Rno)
- TCIRG1 (T cell immune regulator 1, ATPase H+ transporting V0 subunit a3): implicated via orthology, IEA based on Vha100-1 (Dme)
- OPRM1: implicated via orthology, IEA based on npr-24 (Cel)
- EN1: implicated, IAGP PMID:19345444 | implicated via orthology, IEA based on En1 (Mmu)
- SEPTIN14 (septin 14): implicated, IAGP PMID:27115672
- FOXO3: implicated via orthology, IEA based on daf-16 (Cel), foxo (Dme)
- MUL1: implicated via orthology, IEA based on Mul1 (Dme)
- CASP9: implicated, IDA PMID:16505307
- SLC41A1: implicated via orthology, IEA based on CG33181 (Dme)
- GBA1: implicated via orthology, IEA based on Gba1a (Dme), Gba1b (Dme) | implicated, IAGP PMID:26223426; IAGP PMID:25639775; IAGP PMID:20947659; 3 more
- NOX1 (NADPH oxidase 1): implicated via orthology, IEA based on Nox1 (Rno)
- HLA-DRB1: implicated, IAGP PMID:20462916
- KLK6 (kallikrein related peptidase 6): implicated, IAGP PMID:12928483
- HSPA8: marker via orthology, IEA based on Hspa8 (Rno) | implicated, IMP PMID:18704197 | marker, IEP PMID:20697033
- PPRC1: implicated via orthology, IEA based on srl (Dme)
- RRN3P2: implicated via orthology, IEA based on Rrn3 (Mmu)
- SSTR3: implicated via orthology, IEA based on npr-24 (Cel)
- DNAJC13: implicated, IAGP PMID:25701813
- FOXO6: implicated via orthology, IEA based on daf-16 (Cel), foxo (Dme)
- SLC17A7: implicated via orthology, IEA based on VGlut1 (Dme)
- YIF1A: implicated via orthology, IEA based on yif-1 (Cel)
- FDXR: implicated via orthology, IEA based on ARH1 (Sce)
- CALR: implicated via orthology, IEA based on crt-1 (Cel)
- MIR106A: marker, IEP PMID:25553963
- CHCHD2P9: implicated via orthology, IEA based on Chchd2 (Dme)
- LRRK1: implicated via orthology, IEA based on Lrrk (Dme), lrk-1 (Cel)
- EIF4G2: implicated via orthology, IEA based on TIF4631 (Sce)
- FOXO4: implicated via orthology, IEA based on daf-16 (Cel), foxo (Dme)
- SOD1: implicated, IMP PMID:16353238
- SNCA: implicated, IDA PMID:17448146; IMP PMID:10678833; IAGP PMID:9462735; 2 more | implicated via orthology, IEA based on Snca (Mmu), Snca (Rno) | marker, IEP PMID:10651022; IEP PMID:18625222
- VDR: implicated, IAGP PMID:21309754
- PGK2: implicated via orthology, IEA based on Pgk (Dme)
- HMGCR: implicated, IMP PMID:18184918
- DRD1: implicated via orthology, IEA based on Drd1 (Rno)
- PPARGC1A: implicated, IAGP PMID:21595954 | marker, IEP PMID:21376232 | implicated via orthology, IEA based on Ppargc1a (Mmu), srl (Dme)
- SLC41A2: implicated via orthology, IEA based on CG33181 (Dme)
- MAPK12: implicated via orthology, IEA based on pmk-1 (Cel)
- ADCY5: implicated via orthology, IEA based on Adcy5 (Mmu)
- GIGYF2 (GRB10 interacting GYF protein 2): implicated, IAGP
- GIPC2: implicated via orthology, IEA based on gipc-1 (Cel)
- HTR1A: implicated via orthology, IEA based on Htr1a (Rno)
- AFDN: marker, IEP PMID:23393160
- CREB1: implicated, IDA PMID:25583483
- PITX3: implicated via orthology, IEA based on Pitx3 (Mmu)
- DLG1: marker via orthology, IEA based on Dlg1 (Rno)
- FBXO9 (F-box protein 9): implicated via orthology, IEA based on CG5961 (Dme)
- EGF: marker, IEP PMID:21520231
- CTSB (cathepsin B): implicated via orthology, IEA based on CtsB (Dme)
- NSF: implicated via orthology, IEA based on comt (Dme)
- VPS13C: implicated via orthology, IEA based on VPS13 (Sce)
- NTSR1: marker, IEP PMID:7700529
- FAS (Fas cell surface death receptor): marker, IEP PMID:11054182
- MAPK8 (mitogen-activated protein kinase 8): implicated via orthology, IEA based on bsk (Dme)
- ATP13A2: implicated via orthology, IEA based on atp13a2 (Dre) | implicated, IAGP PMID:26223426
- PENK: marker via orthology, IEA based on Penk (Rno)
- TOR1A: implicated via orthology, IEA based on tor-2 (Cel)
- MIR132: marker, IEP PMID:25553963
- EGFR: marker, IEP PMID:15857400
- NDUFB8: marker, IEP PMID:26605748
- VPS41: implicated via orthology, IEA based on vps-41 (Cel)
- GPR37: marker, IEP PMID:14991825
- POLG (DNA polymerase gamma, catalytic subunit): implicated, IAGP PMID:23865558; IAGP PMID:15351195; IAGP PMID:16634032
- NDUFA13: marker, IEP PMID:26605748
- DLG4: marker via orthology, IEA based on Dlg4 (Rno)
- RPS6KL1: implicated via orthology, IEA based on Rps6kc1 (Dme)
- TARDBP: marker, IEP PMID:20551689 | implicated, IAGP PMID:21667065
- PDXK: implicated via orthology, IEA based on Pdxk (Dme)
- BUB1B-PAK6 (BUB1B-PAK6 readthrough): implicated via orthology, IEA based on mbt (Dme)
- PAK5: implicated via orthology, IEA based on mbt (Dme)
- SEC22B: implicated via orthology, IEA based on sec-22 (Cel)
- SPR (sepiapterin reductase): implicated via orthology, IEA based on Spr (Mmu)
- MIR1-2: marker, IEP PMID:21295623
- SLC11A2: marker, IEP PMID:19011085 | implicated, IAGP PMID:21777657
- GRN: marker, IEP PMID:23398167
- CYP1A1: implicated, IAGP PMID:8872868
- PINK1: implicated, IAGP PMID:25639775; IAGP PMID:26223426 | implicated via orthology, IEA based on Pink1 (Dme), Pink1 (Rno), pink-1 (Cel), pink1 (Dre)
- GRK6: implicated, IMP PMID:22090514 | marker via orthology, IEA based on Grk6 (Rno)
- MIR34C: marker, IEP PMID:21558425
- RPS6KC1: implicated via orthology, IEA based on Rps6kc1 (Dme)
- NPBWR2: implicated via orthology, IEA based on npr-24 (Cel)
- SIRT1: implicated via orthology, IEA based on SIR2 (Sce)
- MT-ND4: implicated, IAGP PMID:10737123
- SSTR2: implicated via orthology, IEA based on npr-24 (Cel)
- HSPD1: marker via orthology, IEA based on Hspd1 (Rno)
- RAB38: implicated via orthology, IEA based on Rab32 (Dme)
- GIPC1: implicated via orthology, IEA based on gipc-1 (Cel)
- COX10: implicated via orthology, IEA based on Cox10 (Mmu)
- EPO: implicated, IMP PMID:19727138
- HIPK2: implicated via orthology, IEA based on hpk-1 (Cel)
- CDNF: implicated via orthology, IEA based on manf-1 (Cel)
- IGF2: marker, IEP PMID:19276553
- TOR3A: implicated via orthology, IEA based on tor-2 (Cel)
- ANG: implicated, IAGP PMID:22190368
- NEFL: marker, IEP PMID:29391125
- HSPA4: marker via orthology, IEA based on Hspa4 (Rno)
- TH: marker via orthology, IEA based on Th (Rno) | implicated via orthology, IEA based on Th (Rno), cat-2 (Cel), ple (Dme) | marker, IEP PMID:15857400 | implicated, IMP PMID:9853519
- ABL1: marker, IEP PMID:20823226 | marker via orthology, IEA based on Abl1 (Rno)
- ADH7: implicated via orthology, IEA based on Adh7 (Mmu)
- NDUFV2: implicated, IAGP PMID:9570948
- ANXA5: marker, IEP PMID:10584677
- GRK5: marker, IEP PMID:17125886 | marker via orthology, IEA based on Grk5 (Rno)
- PPP2CA: marker, IEP PMID:24395787
- GJC2 (gap junction protein gamma 2): marker via orthology, IEA based on Gjc2 (Rno)
- PTCH1: implicated via orthology, IEA based on ptc-1 (Cel)
- HNMT: implicated, IAGP PMID:17985251
- MAPK1: implicated, IDA PMID:25583483
- MIR21: marker via orthology, IEA based on Mir21 (Rno)
- MAPT-AS1: implicated, IAGP PMID:22221882
- PTGIS (prostaglandin I2 synthase): implicated, IMP PMID:23691265
- PRKAA1: implicated via orthology, IEA based on AMPKα (Dme)
- MIR210: marker via orthology, IEA based on Mir210 (Rno)
- PRLHR: implicated via orthology, IEA based on npr-4 (Cel)
- RHOT2: implicated via orthology, IEA based on GEM1 (Sce), Miro (Dme)
- FASLG (Fas ligand): marker via orthology, IEA based on Faslg (Rno) | marker, IEP PMID:11054182
- MAPK14: implicated via orthology, IEA based on pmk-1 (Cel)
- ATM: implicated, IDA PMID:20502937
- HTT (huntingtin): implicated, IMP PMID:26192120
- GSTT1: implicated, IAGP PMID:10953187
- DCTN1: implicated via orthology, IEA based on dctn1a (Dre)
- HTRA1: implicated via orthology, IEA based on HtrA2 (Dme)
- TFAM: implicated via orthology, IEA based on Tfam (Mmu) | implicated, IAGP PMID:19925850
- GSTO1: implicated, IAGP PMID:14570706; IAGP PMID:17194543
- SEPTIN4 (septin 4): marker, IEP PMID:12695511
- MXD1: implicated via orthology, IEA based on mdl-1 (Cel)
- GSTM1: implicated, IAGP PMID:10720475; IAGP PMID:17403576
- RRN3: implicated via orthology, IEA based on Rrn3 (Mmu)
- GLRX: implicated via orthology, IEA based on glrx-10 (Cel)
- EPHX1: implicated, IAGP PMID:10720475
- TPPP: implicated via orthology, IEA based on ringer (Dme)
- NEDD8: marker, IEP PMID:12533840
- MT-ND1: implicated, IAGP PMID:11022854 | marker, IEP PMID:11506395
- HBB: marker, IEP PMID:24333691
- SRRM2: marker, IEP PMID:20161708
- EIF2AK2: implicated, IDA PMID:15567511
- MT-ATP6: implicated, IAGP PMID:12618962
- ATP6V0A2: implicated via orthology, IEA based on Vha100-1 (Dme)
- CRH: marker, IEP PMID:3502064
- APAF1: marker, IEP PMID:24835407
- DNM1L: implicated via orthology, IEA based on drp-1 (Cel)
- APOE: marker, IEP PMID:21907175
- OPRK1: implicated via orthology, IEA based on npr-24 (Cel)
- SNCG: marker, IEP PMID:10557341
- AGTR1 (angiotensin II receptor type 1): marker, IEP PMID:8666063
- MAPT: implicated, IAGP PMID:22221882; IAGP PMID:18785640; IAGP PMID:19879020; 2 more
- DRD2: marker via orthology, IEA based on Drd2 (Rno) | implicated via orthology, IEA based on Drd2 (Mmu), dop-2 (Cel)
- PARK7: implicated via orthology, IEA based on DJ-1α (Dme), Park7 (Rno), dj-1β (Dme), djr-1.1 (Cel), djr-1. | implicated, IAGP PMID:23766857; IAGP PMID:12851414
- HTRA4: implicated via orthology, IEA based on HtrA2 (Dme)
- ATP6V0A4: implicated via orthology, IEA based on Vha100-1 (Dme)
- SYNJ2: implicated via orthology, IEA based on Synj (Dme)
- IGF1R: marker, IEP PMID:19276553 | implicated via orthology, IEA based on Igf1r (Rno), daf-2 (Cel)
- ACHE: marker, IEP PMID:19474411
- IL1B: implicated via orthology, IEA based on Il1b (Rno) | implicated, IAGP PMID:12070246
- CHCHD2: implicated via orthology, IEA based on Chchd2 (Dme)
- GAK: implicated via orthology, IEA based on aux (Dme)
- MIR22: marker, IEP PMID:21295623
- MAOB: marker via orthology, IEA based on Maob (Rno) | implicated, IAGP PMID:9129714
- BOK: implicated via orthology, IEA based on Buffy (Dme)
- VPS11: implicated via orthology, IEA based on PEP5 (Sce)
- VIP: marker, IEP PMID:19476518
- PISD: implicated via orthology, IEA based on PSD1 (Sce)
- BDNF: marker, IEP PMID:10208589
- DBH: marker, IEP PMID:19276553 | implicated, IAGP PMID:14991826
- SLC17A6 (solute carrier family 17 member 6): implicated via orthology, IEA based on VGlut1 (Dme)
- MXD4: implicated via orthology, IEA based on mdl-1 (Cel)
- SLC40A1: implicated via orthology, IEA based on fpn-1.1 (Cel)

Shown not to apply (17):
- AKT1 : not implicated, IAGP PMID:21741444
- BDNF : not implicated, IAGP PMID:16565926
- CCK (cholecystokinin): not implicated, IAGP PMID:10668930
- CYP1A1 : not implicated, IAGP PMID:11484167; IAGP PMID:11793160
- EPHX1 : not implicated, IAGP PMID:11692079
- EPHX2 (epoxide hydrolase 2): not implicated, IAGP PMID:11692079
- GBA1 : not implicated, IAGP PMID:19945510
- GRK5 : not implicated, IAGP PMID:21184589
- GRN : not implicated, IAGP PMID:19473366
- GSTM1 : not implicated, IAGP PMID:10534244
- HNMT : not implicated, IAGP PMID:19773194
- HTRA2 : not implicated, IAGP PMID:18364387
- LRRK2 : not implicated, IAGP PMID:21483109
- MT-ND1 : not implicated, IAGP PMID:16784756
- PARP1 : not implicated, IAGP PMID:21767974
- PLA2G6 : not implicated, IAGP PMID:21368765
- TFAM : not implicated, IAGP PMID:17537576; IAGP PMID:18248889

Further genes annotated to more specific terms (21):
- ADH1C (alcohol dehydrogenase 1C (class I), gamma polypeptide)
- ATXN2 (ataxin 2)
- ATXN3 (ataxin 3)
- ATXN8OS (ATXN8 opposite strand lncRNA)
- FAAH (fatty acid amide hydrolase)
- FCHO1 (FCH and mu domain containing endocytic adaptor 1)
- FCHO2 (FCH and mu domain containing endocytic adaptor 2)
- MFN1 (mitofusin 1)
- MFN2 (mitofusin 2)
- MTFP1 (mitochondrial fission process 1)
- PMPCB (peptidase, mitochondrial processing subunit beta)
- PSAP (prosaposin)
- PSEN1 (presenilin 1)
- PSEN2 (presenilin 2)
- PTPA (protein phosphatase 2 phosphatase activator)
- RAB39B (RAB39B, member RAS oncogene family)
- SGIP1 (SH3GL interacting endocytic adaptor 1)
- SLC6A2 (solute carrier family 6 member 2)
- SLC6A3 (solute carrier family 6 member 3)
- TBP (TATA-box binding protein)
- TRPM7 (transient receptor potential cation channel subfamily M member 7)
